Organism: Aspergillus nidulans FGSC A4
Source: Gene Ontology annotations
Aspect: biological process
Evidence codes: IEA electronic annotation

Genes annotated directly (1):
- ANIA_08274 (putative mitochondrial DNA replication protein (Yhm2)): involved in, IEA

Further genes annotated to more specific terms (5):
ANIA_05298, ANIA_10920, ANIA_05656, ANIA_07167, ANIA_03461

GO term: tricarboxylic acid transport
The directed movement of tricarboxylic acids into, out of or within a cell, or between cells, by means of some agent such as a transporter or pore.
Identifier: GO:0006842
Parent terms: is a carboxylic acid transport
Child terms with annotated genes: citrate transport (6); tricarboxylic acid transmembrane transport (3)
